Organism: Homo sapiens
Source: Rat Genome Database disease ontology annotations
Evidence codes: EXP inferred from experiment; IAGP association of genotype and phenotype; IDA direct assay; IEA electronic annotation; IEP expression pattern; ISO sequence orthology

Genes annotated directly (38):
- SLC9A3 (solute carrier family 9 member A3): treatment, ISO PMID:24384423
- IDS (iduronate 2-sulfatase): IAGP from ClinVar PMID:10215411
- WDR44 (WD repeat domain 44): IAGP from ClinVar PMID:25741868
- TBP (TATA-box binding protein): IEP PMID:14693397
- DDX3X (DEAD-box helicase 3 X-linked): IAGP from ClinVar PMID:25741868
- APOE (apolipoprotein E): IEA from GAD PMID:15118671
- ADIPOQ (adiponectin, C1Q and collagen domain containing): IEP PMID:19913847
- GNPTAB (N-acetylglucosamine-1-phosphate transferase subunits alpha and beta): IAGP from ClinVar PMID:25741868
- COL4A1 (collagen type IV alpha 1 chain): IAGP from ClinVar PMID:25741868
- ARMC9 (armadillo repeat containing 9): IAGP from ClinVar PMID:25741868
- BCHE (butyrylcholinesterase): EXP from CTD PMID:18555211
- ARID1B (AT-rich interaction domain 1B): IAGP from ClinVar; IAGP from ClinVar PMID:17576681
- RTN4IP1 (reticulon 4 interacting protein 1): IAGP from ClinVar PMID:28492532
- LEPR (leptin receptor): IEP PMID:11896492
- CHD8 (chromodomain helicase DNA binding protein 8): IAGP from ClinVar PMID:25741868
- F11 (coagulation factor XI): IAGP from ClinVar PMID:15026311
- TSC2 (TSC complex subunit 2): IAGP from ClinVar PMID:25741868
- ATN1 (atrophin 1): IAGP from ClinVar PMID:30827498
- KCNA1 (potassium voltage-gated channel subfamily A member 1): IAGP from ClinVar PMID:28492532
- S100B (S100 calcium binding protein B): ISO PMID:20002528
- NAV3 (neuron navigator 3): IAGP from ClinVar PMID:25741868
- TPH2 (tryptophan hydroxylase 2): ISO PMID:28775068; ISO PMID:30763168
- STX1B (syntaxin 1B): IAGP from ClinVar PMID:25741868
- IL6R (interleukin 6 receptor): IEP PMID:16983050
- SERPINE1 (serpin family E member 1): IEP PMID:20508215
- BRSK2 (BR serine/threonine kinase 2): IAGP from ClinVar PMID:25741868
- INS (insulin): susceptibility, IAGP PMID:19574727
- SLC2A10 (solute carrier family 2 member 10): IAGP from ClinVar PMID:17935213
- SELENON (selenoprotein N): IAGP from ClinVar PMID:16199547
- ITPR1 (inositol 1,4,5-trisphosphate receptor type 1): IAGP from ClinVar PMID:10664581
- YPEL3 (yippee like 3): IAGP from ClinVar PMID:25741868
- IL18 (interleukin 18): severity, IDA PMID:19187612
- WNK3 (WNK lysine deficient protein kinase 3): IAGP from ClinVar PMID:25741868
- WDR20 (WD repeat domain 20): IAGP from ClinVar PMID:25741868
- CPLANE1 (ciliogenesis and planar polarity effector complex subunit 1): IAGP from ClinVar PMID:24178751
- PTCH1 (patched 1): IAGP from ClinVar PMID:25637381
- EHMT1 (euchromatic histone lysine methyltransferase 1): IAGP from ClinVar PMID:19264732
- AGO2 (argonaute RISC catalytic component 2): IAGP from ClinVar PMID:25741868

Genes annotated directly: IAGP from ClinVar (10):
- CREBBP (CREB binding lysine acetyltransferase)
- ZBTB18 (zinc finger and BTB domain containing 18)
- ACTB (actin beta)
- WDR26 (WD repeat domain 26)
- ARID1A (AT-rich interaction domain 1A)
- TBX1 (T-box transcription factor 1)
- ADAR (adenosine deaminase RNA specific)
- SLC30A9 (solute carrier family 30 member 9)
- SHANK3 (SH3 and multiple ankyrin repeat domains 3)
- HTR2C (5-hydroxytryptamine receptor 2C)

Further genes annotated to more specific terms (145):
ABCB1, ACE, ADORA1, ADRB1, AFF3, AFG2B, AGTPBP1, ALMS1, ALX4, ANK3, ANKRD11, APP, ARHGEF9, ARV1, ASXL2, BAZ2B, BDNF, BICD2, BMP7, CACNA1A, CAMK2B, CAMK2D, CCL2, CCL5, CHD2,
CHD4, CHD7, COL2A1, COL6A1, COX20, CRP, CSNK2A1, CTCF, CTSK, CTSS, CXCL6, CYBA, CYSLTR1, CYSLTR2, DDC, DENND5B, EDN1, EDN3, EDNRA, EIF2S3, EIF5A, ELN, FGFR3, FLVCR1, GATA4,
GC, GCH1, GDNF, GHRH, GHRL, GHSR, GLI2, GNAS, HBB, HCRT, HECW2, HGSNAT, HMOX1, HP, ICAM1, IL10, IL1B, IL33, IL33R, IL6, INO80, KDM5B, KIF5B, KIF7, KMT2A,
KMT2C, LAS1L, LBX1, LEP, LINS1, LTC4S, MAGEL2, MAPT, MECP2, MEGF10, METTL23, MMP9, MT-ND5, MTOR, MUC1, MYO1H, NALCN, NEXMIF, NGF, NOS2, NOS3, NOTCH2, NPC1, NR3C1, NRG1,
NRP2, NSD1, NTRK1, PHIP, PHOX2B, PIK3CA, PLA2G7, POC1A, PRR12, PTGS2, PTX3, PUF60, PURA, QRICH1, RELA, RET, SATB2, SCN2A, SCN5A, SDHD, SFTPB, SLC12A2, SLC17A5, SLC35A2, SLC6A4,
SPOP, STAT1, SURF1, TAC1, TACR1, TARDBP, TBCD, TLX3, TMEM208, TNF, TNFRSF1A, TRAPPC4, TTN, TUBB2A, TUBB4A, UGP2, UNC80, VARS2, VDR, ZFX

Disease: sleep apnea
A sleep disorder characterized by repeated cessation and commencing of breathing that repeatedly disrupts sleep.
Identifier: DOID:0050847
Synonyms: hypersomnia with periodic respiration; sleep apneas; sleep apnea syndrome; sleep disordered breathing; sleep hypopnea
Parent terms: is a Intrinsic Sleep Disorders; is a Apnea
Child terms with annotated genes: obstructive sleep apnea (136); central sleep apnea (33)
